# autosomal recessive nonsyndromic deafness 30

Organism: Xenopus tropicalis
Source: Alliance of Genome Resources disease annotations
Evidence codes: IEA electronic annotation

An autosomal recessive nonsyndromic deafness that is characterized by prelingual onset with severe to profound, stable hearing loss and has material basis in mutations in the MYO3A gene on chromosome 10p12.1.

Associated genes (1):
- myo3a (myosin IIIA): implicated via orthology, IEA based on MYO3A (Hsa), Myo3a (Mmu)

Identifier: DOID:0110489
Synonyms: autosomal recessive deafness 30; AUTOSOMAL RECESSIVE NONSYNDROMIC HEARING LOSS 30; DFNB30; MYO3A-RELATED CONDITION
Parent terms: is a autosomal recessive nonsyndromic deafness
